AP-1 adaptor complex
Aspergillus nidulans FGSC A4, Gene Ontology annotations

A heterotetrameric AP-type membrane coat adaptor complex that consists of beta1, gamma, mu1 and sigma1 subunits and links clathrin to the membrane surface of a vesicle; vesicles with AP-1-containing coats are normally found primarily in the trans-Golgi network. In at least humans, the AP-1 complex can be heterogeneric due to the existence of multiple subunit isoforms encoded by different genes (gamma1 and gamma2, mu1A and mu1B, and sigma1A, sigma1B and sigma1C).

Identifier: GO:0030121
Synonyms: HA1; HA1 clathrin adaptor
Parent terms: is a clathrin adaptor complex; part of clathrin coat of trans-Golgi network vesicle
Aspect: cellular component
Evidence codes: IBA biological aspect of ancestor; IEA electronic annotation

Genes annotated directly (5):
- ANIA_08795 (AP-1 complex subunit mu): part of, IBA
- ANIA_07682 (AP-1 complex subunit sigma): part of, IEA
- ANIA_03029 (putative AP-1 adaptor complex subunit beta): part of, IBA
- ANIA_05950 (putative AP-2 adaptor complex subunit beta): part of, IBA
- ANIA_04207 (AP-1 complex subunit gamma): part of, IBA; IEA
